Familial vesicoureteral reflux
Homo sapiens, DisGeNET, all sources

UMLS: C4706552
Class: Congenital Abnormality

Score 0.3 or more (3):
- ROBO2 (roundabout guidance receptor 2)
- TNXB (tenascin XB)
- SOX17 (SRY-box transcription factor 17)

Score below 0.1, mostly text-mined (3):
- ACE (angiotensin I converting enzyme)
- AGTR2 (angiotensin II receptor type 2)
- TGFB1 (transforming growth factor beta 1)
